CHIC1
Homo sapiens, miEAA, miRTarBase mature

microRNAs (57):
- hsa-miR-106b-5p
- hsa-miR-1200
- hsa-miR-1264
- hsa-miR-130a-3p
- hsa-miR-130b-3p
- hsa-miR-1468-3p
- hsa-miR-15a-5p
- hsa-miR-15b-5p
- hsa-miR-16-5p
- hsa-miR-17-5p
- hsa-miR-195-5p
- hsa-miR-20a-5p
- hsa-miR-20b-5p
- hsa-miR-223-5p
- hsa-miR-301a-3p
- hsa-miR-301b-3p
- hsa-miR-3163
- hsa-miR-3200-5p
- hsa-miR-324-5p
- hsa-miR-3606-3p
- hsa-miR-3660
- hsa-miR-3666
- hsa-miR-3680-3p
- hsa-miR-424-5p
- hsa-miR-4266
- hsa-miR-4282
- hsa-miR-4295
- hsa-miR-4324
- hsa-miR-4433b-3p
- hsa-miR-4519
- hsa-miR-4526
- hsa-miR-454-3p
- hsa-miR-4693-3p
- hsa-miR-4793-5p
- hsa-miR-497-5p
- hsa-miR-5091
- hsa-miR-5092
- hsa-miR-513a-3p
- hsa-miR-513c-3p
- hsa-miR-519d-3p
- hsa-miR-544b
- hsa-miR-548aj-5p
- hsa-miR-548aw
- hsa-miR-548f-5p
- hsa-miR-548g-5p
- hsa-miR-548x-5p
- hsa-miR-561-3p
- hsa-miR-5705
- hsa-miR-5739
- hsa-miR-590-3p
- hsa-miR-651-5p
- hsa-miR-6719-3p
- hsa-miR-6730-3p
- hsa-miR-6838-5p
- hsa-miR-6867-5p
- hsa-miR-6882-5p
- hsa-miR-93-5p
